Protein farnesyltransferase complex
Homo sapiens, Enrichr library Jensen COMPARTMENTS

Set type: proteins located in a subcellular compartment
Resource: http://compartments.jensenlab.org/

Genes (20):
- ANK2 (ankyrin 2)
- BEST1 (bestrophin 1)
- FDFT1 (farnesyl-diphosphate farnesyltransferase 1)
- GGT1 (gamma-glutamyltransferase 1)
- GGT2P (gamma-glutamyltransferase 2, pseudogene)
- GTPBP4 (GTP binding protein 4)
- HMGCR (3-hydroxy-3-methylglutaryl-CoA reductase)
- ICMT (isoprenylcysteine carboxyl methyltransferase)
- KRAS (KRas proto-oncogene, GTPase)
- LMNA (lamin A/C)
- LMNB1 (lamin B1)
- NKX2-1 (NK2 homeobox 1)
- OPA1 (OPA1 mitochondrial dynamin like GTPase)
- PCNT (pericentrin)
- RCE1 (Ras converting CAAX endopeptidase 1)
- RHOB (ras homolog family member B)
- SERPINE1 (serpin family E member 1)
- SMAD2 (SMAD family member 2)
- TRAF1 (TNF receptor associated factor 1)
- ZMPSTE24 (zinc metallopeptidase STE24)
